Nerve_plexus
Homo sapiens, Enrichr library Jensen TISSUES

Set type: genes or proteins expressed in a tissue or cell type
Resource: http://tissues.jensenlab.org/

Genes (12):
ACHE, ENO2, NPS, VIP, UCHL1, EDNRB, GAN, TAC1, NPY, RPE, HTR7, RET
